# positive regulation of deacetylase activity

Organism: Bos taurus
Source: Gene Ontology annotations
Aspect: biological process
Evidence codes: ISS sequence or structural similarity

Any process that activates or increases the frequency, rate or extent of deacetylase activity, the catalysis of the hydrolysis of an acetyl group or groups from a substrate molecule.

Genes annotated directly (1):
- CREB3 (cAMP responsive element binding protein 3): involved in, ISS

Identifier: GO:0090045
Parent terms: is a positive regulation of catalytic activity; is a regulation of deacetylase activity
